Organism: Rattus norvegicus
Source: Gene Ontology annotations
Aspect: biological process
Evidence codes: IEP expression pattern

Genes annotated directly (5):
- Csf1r (colony stimulating factor 1 receptor): involved in, IEP PMID:2447874
- Fos (Fos proto-oncogene, AP-1 transcription factor subunit): involved in, IEP PMID:2447874
- Myb (MYB proto-oncogene, transcription factor): involved in, IEP PMID:2447874
- Src (SRC proto-oncogene, non-receptor tyrosine kinase): involved in, IEP PMID:2447874
- Tk1 (thymidine kinase 1): involved in, IEP PMID:15748706

Further genes annotated to more specific terms (6):
Megf10 Dsn1 Kpna1 Ndc80 Sugt1 Rtl1

GO term: skeletal muscle cell proliferation
The multiplication or reproduction of skeletal muscle cells, resulting in the expansion of a cell population.
Identifier: GO:0014856
Parent terms: is a striated muscle cell proliferation
Child terms with annotated genes: skeletal muscle satellite cell proliferation (6)
